Organism: Aspergillus nidulans FGSC A4
Source: Gene Ontology annotations
Aspect: biological process
Evidence codes: IEA electronic annotation

Genes annotated directly (2):
- ANIA_05451 (ubiquitin domain-containing protein DSK2): involved in, IEA
- ANIA_04492 (proteasome regulatory particle lid subunit RPN11): involved in, IEA

GO term: proteasome storage granule assembly
The aggregation, arrangement and bonding together of a set of components to form a proteasome storage granule.
Identifier: GO:1902906
Synonyms: proteasome storage granule formation
Parent terms: is a membraneless organelle assembly
